GO term: regulation of lymphocyte activation
Species: Bos taurus
Database: Gene Ontology annotations
Description: Any process that modulates the frequency, rate or extent of lymphocyte activation.
Identifier: GO:0051249
Parent terms: is a regulation of leukocyte activation
Regulates: regulates lymphocyte activation
Child terms with annotated genes: regulation of natural killer cell activation (8); regulation of lymphocyte differentiation (73); regulation of lymphocyte proliferation (105); regulation of T cell activation (174); regulation of B cell activation (64); negative regulation of lymphocyte activation (66); positive regulation of lymphocyte activation (145)
Aspect: biological process
Evidence codes: IEA electronic annotation

Genes annotated directly (2):
- AXL (AXL receptor tyrosine kinase): involved in, IEA
- LAX1 (lymphocyte transmembrane adaptor 1): involved in, IEA

Further genes annotated to more specific terms (221):
PYCARD, PCID2, MAPK8IP1, LOC615045, SHH, CLPTM1, ICOS, TBX21, SIT1, RC3H2, CTLA4, TMEM131L, PCK1, IL15, ARG1, JAK2, RHOA, TRAF6, PDCD1, VNN1, ZP3, STAT5A, DAPL1, ZBTB1, TNFAIP3,
MZB1, SUPT6H, GPR183, FOXJ1, TGFB1, DPP4, SHLD1, FGL1, BOLA-DMB, SOCS5, RASGRP1, FBXO38, LAT, BRD2, BOLA-DRA, CD5, ILDR2, IRS2, IHH, PLA2G2D3, TNFRSF21, BOLA-DOA, SIRPA, LCK, FGF10,
CD27, NOD2, THEMIS2, PTPRC, PLA2G5, RIPOR2, GATA3, HHLA2, NKAP, B2M, IL21, ZFP36L2, BTK, PRKAR1A, KMT5C, AMBRA1, KMT5B, ARG2, CD274, CD69, FOXP3, SART1, LOC507201, CD6, BANK1,
A0AAF6ZDH4, FOXO3, TNFRSF13C, DOCK8, PRELID1, IL7, VSIG4, FCHO1, FCRL3, CD276, IGF1, VAV3, CBLB, ICOSLG, CD74, CCL5, RHOH, A0A3Q1LT19, PIK3R6, TNFSF13, SOCS1, RIF1, IL6, BCL6, CSK,
CD80, PPP3CA, IL12B, IL12A, CLEC7A, FYN, LOXL3, RC3H1, DDRGK1, IL4, IGF2, STAT5B, BOLA-DQA2, ZC3H8, ANXA1, NCKAP1L, RAG1, LAPTM5, JAK3, IL12RB1, IL27, SASH3, FADD, PTPN22, NLRP3,
IL10, CD81, HSPD1, TFRC, PAG1, MEF2C, SDC4, SH3RF1, GLMN, ASCL2, TNFSF14, TYROBP, LEP, VSIR, CYRIB, SYK, AIF1, UFL1, VTCN1, NFKBIZ, IFNG, CD47, TNFSF4, IL4I1, HMCN2,
ZAP70, TNFSF11, F1MUR8, ZC3H12A, IL2RA, HMCES, IKZF3, KCNK18, CAV1, DCAF15, CD28, IRF1, TNFSF9, MMP14, XBP1, BMI1, TIGIT, TNIP2, MAD2L2, RASAL3, BMP4, SMAD7, HSPH1, NFAM1, ZNF335,
EP300, IL1A, CARD11, SCRIB, TP53BP1, SH3KBP1, BOLA-DRB3, TIPE2, ABL1, IL1B, DLG5, SLC15A4, LGALS9, TYK2, TLR9, CD19, RIPK3, CD3E, TMIGD2, G5E5T5, CD4, CLNK, TWSG1, KAT5, BOLA-DQB1,
EPHB2, DUSP10, SOX12, BOLA-DRB2, AGER, GLI3, PMS2, PPP2R3C, GPNMB, IL23A, CD320, VAV1, CCDC88B, LAG3, IL6ST, IGFBP2, MSH2, SPN, CD40LG, PDCD1LG2, CEBPB
